# ZSCAN10 (zinc finger and SCAN domain containing 10)

Organism: Homo sapiens
Source: ChEA3 tissue library, cervix
Content: genes co-expressed with the factor in samples of this tissue

Co-expressed genes (300):
LONP1, EGLN1P1, MGAT5B, NEURL1, PRMT7, PPRC1, TRMT1, NPRL3, SHMT2, IL17REL, CKB, NKX2-8, RP11-342M3.2, SLC6A9, CHCHD10, CARS2, HSPB7, MEIOSIN, NECAB3, VARS1, RPTOR, NOL6, CALY, ART1, GCDH,
OSBPL5, DNAJA3, NKD2, MYBBP1A, PITPNM2, PODXL2, MAFA, TRAP1, CPA5, ABCC11, AAAS, ZDHHC11B, CYCSP6, SCN4A, SUGP1, CACTIN, KIF22, SCRT1, ETV2, SFSWAP, TFAP2A, CLTCL1, CTD-3148I10.9, PWP2, SHD,
GIPC3, SPDYC, PIN1, STARD8, INPP5J, AC003006.7, BACE2, GSTA3, PRICKLE3, ARFIP2, CEBPA, TAF10, MRPL23, COMTD1, COG1, CTD-2410N18.5, C1QTNF8, CLPTM1L, NRADDP, CH507-42P11.8, PLIN4, ICAM5, RPAP1, CSAG1, EML2,
SPIRE2, TPPP, WDR4, RRP12, CCDC116, TRAF2, ABTB2, FOXO6, RPLP2P1, DUS3L, MTND5P16, TRABD2A, RAP1GAP2, HIP1R, LRFN1, SH3RF3, PUS1, TARBP2, C1QL4, CEP72, POLRMT, FBXW9, GAPDHP60, TMCO6, MRPS12,
BRPF1, GCAT, GFY, RRP1, DHX37, PRMT1P1, STX10, GCN1, AC005363.9, CBX4, SSC4D, ST6GALNAC4, EGFL7, UNC5A, ATXN2, IGSF8, HEXIM2, CLEC16A, CITED4, ANKRD13B, GAMT, CTXN1, DLX3, MLST8, KREMEN2,
RCE1, NME4, CES3, FBXL15, COL9A3, FLAD1, FAM78A, OTOF, NT5CP1, RP11-352E6.2, ZGLP1, ZNF213, EFNA2, AC009065.1, ALG3, AFAP1, TJAP1, SNCG, TRIM11, ATP13A1, METTL26, AC009133.22, NMRAL1, EXOSC5, SMIM1,
FMNL1, XAB2, ACD, RECQL5, RP11-313M3.1, MRPL41, PFAS, TLCD1, TBX1, SLC2A8, SKIC2, TIMM13, DMPK, PLOD3, NLE1, TAMM41, EXOC3, AARS1, BRD2, PITX3, MYC, MLXIPL, LRRC26, COASY, NKX2-1,
PHLDA2, RPS2P39, CH507-9B2.2, CBS, CTD-2008P7.6, TCEA2, P2RX5, MRPS5, GALR3, HPD, ACOT8, PYCR1, PELP1, DXO, RPL36, RS1, HDC, SNX19P3, MAGEA12, USP36, GPT, PHYHIP, CLPP, EMC6, CSAG4,
PTGES2, YBX1P4, CACNG3, C3orf22, BARHL1, RTN4R, PFDN6, TOE1, CLUH, YIF1B, DHX30, DCXR, MRPL38, REPIN1, CTAG2, FYN, RP5-862P8.3, ARHGAP39, CCNO, NDUFAF3, UPF3AP1, CDC42EP1, ROR2, CLDN15, DRG2,
TUBB8P5, IFT140, RHBDL1, GOLGA8F, CXorf58, QRICH1, NAT10, TUT1, ADAMTSL5, QTRT1, RWDD4P2, SLC25A22, ANKS3, TSEN54, POLG, TMEM184A, ECH1, SHARPIN, SCARB1, TIMM44, FGD1, HAUS7, FBXL6, HR, SART3,
IDH3G, ZNF263, SYMPK, GATA5, AARS2, LONRF3, RHOV, MMP15, PLPPR2, ACBD4, SRIP3, WDR46, RP11-277I20.3, NDUFA3P6, MCM5, MPV17L2, URB2, PNPLA2, PRR7, ERCC2, RP3-407E4.4, NHS, CPLX1, DPM3, DPH1,
AL034550.1, GPS1, MARS1, LARS2, MPST, B4GALNT4, DNMT3B, TOR2A, RPLP2, FBXL16, TNNC2, PGP, ATG4D, NPTX1, TMEM161A, MRPL4, RANBP3, ZNF335, URGCP-MRPS24, DEAF1, NDUFA3, PSEN2, KATNB1, HSF1, FARS2
